GO term: retromer, cargo-selective complex
Species: Caenorhabditis elegans
Database: Gene Ontology annotations
Description: The trimeric subcomplex of the retromer, believed to be closely associated with the membrane. This trimeric complex is responsible for recognizing and binding to cargo molecules. The complex comprises three Vps proteins in both yeast and mammalian cells: Vps35p, Vps29p, and Vps26p in yeast, and VPS35, VPS29 and VPS26A or VPS26B in mammals.
Identifier: GO:0030906
Synonyms: cargo-selective retromer subcomplex; retromer complex, inner shell; retromer CSC; retromer, cargo recognition complex; retromer, CRC
Parent terms: is a membrane protein complex; part of retromer complex
Aspect: cellular component
Evidence codes: IBA biological aspect of ancestor; IEA electronic annotation

Genes annotated directly (2):
- vps-26 (Vacuolar protein sorting-associated protein 26): part of, IBA
- vps-35 (Vacuolar protein sorting-associated protein 35): part of, IEA
